# extranodal marginal zone lymphoma of mucosa-associated lymphoid tissue

Organism: Rattus norvegicus
Source: Rat Genome Database disease ontology annotations
Evidence codes: ISO sequence orthology

A marginal zone B-cell lymphoma that has material basis in mucosal tissue involved in antibody production.

Genes annotated directly (4):
- Bcl10 (BCL10, immune signaling adaptor): ISO from OMIM
- Birc3 (baculoviral IAP repeat-containing 3): treatment, ISO PMID:21465313
- Cxcr4 (C-X-C motif chemokine receptor 4): ISO PMID:27544389
- RT1-Ba (RT1 class II, locus Ba): treatment, ISO PMID:16234023

Identifier: DOID:0050909
Synonyms: LYMPHOMA, MUCOSA-ASSOCIATED LYMPHOID TYPE; Lymphoma of Mucosa Associated Lymphoid Tissue; MALT lymphoma; MALT lymphoma of the dura; MALT LYMPHOMA, SOMATIC; mucosa associated lymphoid tissue lymphoma
Parent terms: is a marginal zone lymphoma
